Gene list: PC-3_[JPC-3]
Species: Homo sapiens
Database: Harmonizome dataset Sanger Dependency Map Cancer Cell Line Proteomics
Description: cell line derived from -666 (Catalogue of Somatic Mutations In Cancer)
Link: https://cellmodelpassports.sanger.ac.uk/passports/SIDM00361
Set type: cell line
Association: gene-cell line associations by differential expression of genes across cell lines
Measurement: protein expression by mass spectrometry

Higher abundance (98):
- CIB1 (calcium and integrin binding 1)
- FUT8 (fucosyltransferase 8)
- DLD (dihydrolipoamide dehydrogenase)
- DHRS7 (dehydrogenase/reductase 7)
- MID1 (midline 1)
- EVC2 (EvC ciliary complex subunit 2)
- PRIM2 (DNA primase subunit 2)
- CHLSN (cholesin)
- CCDC6 (coiled-coil domain containing 6)
- INTS7 (integrator complex subunit 7)
- EXOC4 (exocyst complex component 4)
- HMOX2 (heme oxygenase 2)
- BET1 (Bet1 golgi vesicular membrane trafficking protein)
- MTND2P3 (MT-ND2 pseudogene 3)
- ARHGAP1 (Rho GTPase activating protein 1)
- FYTTD1 (forty-two-three domain containing 1)
- UBE4A (ubiquitination factor E4A)
- DNM1 (dynamin 1)
- RALB (RAS like proto-oncogene B)
- CLINT1 (clathrin interactor 1)
- TRIP10 (thyroid hormone receptor interactor 10)
- TXNDC17 (thioredoxin domain containing 17)
- ENDOD1 (endonuclease domain containing 1)
- C2CD5 (C2 calcium dependent domain containing 5)
- ARF6 (ARF GTPase 6)
- ISCA2 (iron-sulfur cluster assembly 2)
- EI24 (EI24 autophagy associated transmembrane protein)
- TMX1 (thioredoxin related transmembrane protein 1)
- GPX1 (glutathione peroxidase 1)
- PPP1R9A (protein phosphatase 1 regulatory subunit 9A)
- SPATS2L (spermatogenesis associated serine rich 2 like)
- NBAS (NBAS subunit of NRZ tethering complex)
- ARHGAP35 (Rho GTPase activating protein 35)
- SNAP23 (synaptosome associated protein 23)
- PARP4 (poly(ADP-ribose) polymerase family member 4)
- RDX (radixin)
- RPS6KA3 (ribosomal protein S6 kinase A3)
- MSL1 (MSL complex subunit 1)
- NLRX1 (NLR family member X1)
- NHERF2 (NHERF family PDZ scaffold protein 2)
- EXOC7 (exocyst complex component 7)
- EHD4 (EH domain containing 4)
- DLAT (dihydrolipoamide S-acetyltransferase)
- RAB11B (RAB11B, member RAS oncogene family)
- IRF2BPL (interferon regulatory factor 2 binding protein like)
- WDHD1 (WD repeat and HMG-box DNA binding protein 1)
- PRSS8 (serine protease 8)
- FHL2 (four and a half LIM domains 2)
- VIS1 (viral integration site 1)
- TEX2 (testis expressed 2)
- MED24 (mediator complex subunit 24)
- MZT2A (mitotic spindle organizing protein 2A)
- VPS13C (vacuolar protein sorting 13 homolog C)
- SLIT1 (slit guidance ligand 1)
- TMEM126B (transmembrane protein 126B)
- REEP6 (receptor accessory protein 6)
- NUMB (NUMB endocytic adaptor protein)
- STOM (stomatin)
- BUD13 (BUD13 spliceosome associated protein)
- OSBPL3 (oxysterol binding protein like 3)
- CAB39 (calcium binding protein 39)
- NAMPT (nicotinamide phosphoribosyltransferase)
- HMBS (hydroxymethylbilane synthase)
- CHMP6 (charged multivesicular body protein 6)
- MAPK3 (mitogen-activated protein kinase 3)
- ABHD11 (abhydrolase domain containing 11)
- TES (testin LIM domain protein)
- TSR1 (TSR1 ribosome maturation factor)
- CHMP4B (charged multivesicular body protein 4B)
- FAM3C (FAM3 metabolism regulating signaling molecule C)
- MVP (major vault protein)
- GIPC1 (GIPC PDZ domain containing family member 1)
- OAT (ornithine aminotransferase)
- TNFAIP2 (TNF alpha induced protein 2)
- STRN (striatin)
- NPC2 (NPC intracellular cholesterol transporter 2)
- ACAD8 (acyl-CoA dehydrogenase family member 8)
- C1orf116 (chromosome 1 open reading frame 116)
- TRMT61B (tRNA methyltransferase 61B)
- STS (steroid sulfatase)
- NEFH (neurofilament heavy chain)
- ZNRF2 (zinc and ring finger 2)
- RAB27A (RAB27A, member RAS oncogene family)
- KRT78 (keratin 78)
- GORASP2 (golgi reassembly stacking protein 2)
- MAP3K3 (mitogen-activated protein kinase kinase kinase 3)
- SYNM (synemin)
- PMM2 (phosphomannomutase 2)
- HIBADH (3-hydroxyisobutyrate dehydrogenase)
- AVL9 (AVL9 cell migration associated)
- STK39 (serine/threonine kinase 39)
- TTC9 (tetratricopeptide repeat domain 9)
- SASH3 (SAM and SH3 domain containing 3)
- PON2 (paraoxonase 2)
- SLC12A9 (solute carrier family 12 member 9)
- TMED1 (transmembrane p24 trafficking protein 1)
- COL3A1 (collagen type III alpha 1 chain)
- VN1R110P (vomeronasal 1 receptor 110 pseudogene)

Lower abundance (99):
ABHD16A, ACAA2, ACBD5, AHCTF1, AK6, ANAPC7, ANKZF1, ATAD2, BDH1, BOLA1, CCNH, CENPV, CKAP2L, CNOT6L, COL6A1, DBN1, DCTN5, DCUN1D1, EIF1AX, ENGASE, EP400, FAM193B, FZD6, GCG, GDAP2,
GMEB2, GOPC, GPR107, GSTP1, GTF3C5, HAUS5, HERC4, HOXA10, HSPA13, HSPA4L, LAMB2, LOC102724978, LOC105373349, LOC105377427, LOC440792, LRRC37A5P, MARCKS, METTL14, MICAL1, MLKL, MMAA, MME, MORF4L1, MRGPRG-AS1, MSRA,
MTO1, MTOR, NAA16, NCAPH2, NDFIP1, NIBAN2, NOC3L, NOL4L, NOL8, NUCLEOLINP2, NUDT16L1, NUP160, NUP43, NXF1, OR52N2, OXCT1, PEX5, PFKFB3, PI4K2B, PIP4K2B, PNISR, PTER, PTPRG, RAB3D, RB1,
SDHAF2, SEC23B, SHQ1, SLC25A11, SLC25A3, SLC7A1, SMPD4, SMYD5, SNIP1, SNX9, SOD3, STEAP2, SUZ12, TBC1D15, TIGAR, TLE1, TRPM4, URB1, USP11, USP37, UTP6, WDR18, XPC, XYLT1
